Organism: Homo sapiens
Source: GTRD 20.06 (part 2 of 6)
Method: at least one ChIP-seq meta-cluster of the factor in the promoter, -1000 to +100 bp from the transcription start site

Bound genes, continued:
CEBPA-DT, CEBPB, CEBPB-AS1, CEBPG, CEBPZ, CECR2, CELA2A, CELA2B, CELA3B, CELF1, CELF2, CELF3, CELF4, CELF5, CELF6, CELSR1, CELSR3, CEMIP, CEMIP2, CEMP1, CENATAC, CEND1, CENPA, CENPB, CENPBD1P,
CENPC, CENPE, CENPF, CENPH, CENPI, CENPL, CENPM, CENPN, CENPO, CENPP, CENPQ, CENPS, CENPS-CORT, CENPT, CENPU, CENPV, CENPW, CENPX, CEP112, CEP120, CEP128, CEP131, CEP135, CEP152, CEP162,
CEP164, CEP170, CEP170B, CEP19, CEP192, CEP192P1, CEP20, CEP250, CEP290, CEP295, CEP350, CEP41, CEP43, CEP55, CEP57, CEP57L1, CEP63, CEP68, CEP70, CEP72, CEP76, CEP83, CEP83-DT, CEP85, CEP85L,
CEP89, CEP95, CEPT1, CERCAM, CERK, CEROX1, CERS1, CERS2, CERS4, CERS5, CERS6, CERT1, CES2, CES3, CES5A, CETN1, CETN2, CETN3, CETN3-AS1, CFAP119, CFAP161, CFAP184, CFAP20, CFAP206, CFAP20DC,
CFAP210, CFAP221, CFAP251, CFAP263, CFAP276, CFAP298, CFAP298-TCP10L, CFAP299, CFAP36, CFAP410, CFAP418, CFAP418-AS1, CFAP43, CFAP45, CFAP46, CFAP52, CFAP54, CFAP57, CFAP58, CFAP58-DT, CFAP61, CFAP65, CFAP65-AS1, CFAP68, CFAP69,
CFAP73, CFAP74, CFAP92, CFAP95, CFAP95-DT, CFAP96, CFAP97, CFAP99, CFB, CFDP1, CFL1, CFL1P1, CFL1P8, CFL2, CFLAR, CFLAR-AS1, CFP, CGB1, CGB2, CGB7, CGGBP1, CGN, CGRRF1, CHAC1, CHAC2,
CHAD, CHAF1A, CHAF1B, CHAMP1, CHCHD10, CHCHD2, CHCHD2P1, CHCHD3, CHCHD4, CHCHD4P5, CHCHD5, CHCHD6, CHCHD7, CHCT1, CHD1, CHD1L, CHD2, CHD3, CHD4, CHD6, CHD7, CHD8, CHD9, CHD9NB, CHEK1,
CHEK2, CHERP, CHFR, CHI3L1, CHIC1, CHIC2, CHID1, CHILL1, CHIT1, CHKA, CHKB, CHKB-CPT1B, CHKB-DT, CHLSN, CHM, CHML, CHMP1A, CHMP1B, CHMP2A, CHMP3, CHMP4A, CHMP4B, CHMP4C, CHMP5, CHMP6,
CHMP7, CHN1, CHORDC1, CHP1, CHP2, CHPF, CHPF2, CHPT1, CHRAC1, CHRD, CHRM1-AS1, CHRNA1, CHRNA5, CHRNA7, CHRNB1, CHRND, CHRNE, CHROMR, CHST1, CHST10, CHST11, CHST12, CHST14, CHST2, CHST3,
CHSY1, CHSY3, CHTF18, CHTF8, CHTOP, CIAO1, CIAO2A, CIAO2B, CIAPIN1, CIART, CIB1, CIB2, CIB4, CIC, CIDEC, CIDECP1, CILP, CILP2, CIMAP1C, CIMAP3, CIMIP2B, CIMIP5, CIMIP6, CINP, CIP2A,
CIPC, CIRBP, CIRBP-AS1, CIRSR, CISD1, CISD2, CISD3, CISH, CIT, CITED2, CITED4, CIZ1, CKAP4, CKAP5, CKB, CKLF, CKLF-CMTM1, CKM, CKMT2-AS1, CKS1B, CKS2, CLASP1, CLASP2, CLASRP, CLBA1,
CLCA1, CLCC1, CLCF1, CLCN2, CLCN3, CLCN5, CLCN6, CLCN7, CLCNKA, CLCNKB, CLDN12, CLDN14-AS1, CLDN19, CLDN23, CLDN3, CLDN4, CLDN5, CLDN6, CLDN7, CLDND1, CLDND2, CLEC11A, CLEC16A, CLEC18B, CLEC2L,
CLEC4F, CLEC4OP, CLGN, CLHC1, CLIC1, CLIC2, CLIC3, CLIC4, CLIP1, CLIP2, CLIP4, CLK1, CLK2, CLK3, CLK4, CLMB, CLMN, CLN3, CLN5, CLN6, CLN8, CLN8-AS1, CLNS1A, CLOCK, CLP1,
CLPB, CLPP, CLPTM1, CLPTM1L, CLPX, CLSPN, CLSTN1, CLSTN3, CLTA, CLTB, CLTC, CLTCL1, CLU, CLUH, CLUHP3, CLUL1, CLYBL, CMAS, CMBL, CMC1, CMC2, CMC4, CMIP, CMPK1, CMPK2,
CMTM3, CMTM4, CMTM6, CMTM8, CMTR1, CMTR2, CNBD2, CNBP, CNDP2, CNEP1R1, CNGA1, CNGA3, CNGA4, CNIH1, CNIH2, CNIH3, CNIH4, CNKSR3, CNN1, CNN2, CNNM2, CNNM3, CNNM4, CNOT1, CNOT10,
CNOT11, CNOT12, CNOT2, CNOT3, CNOT4, CNOT4P1, CNOT6, CNOT6L, CNOT7, CNOT8, CNOT9, CNP, CNPPD1, CNPY1, CNPY2, CNPY4, CNRIP1, CNST, CNTD1, CNTN2, CNTN5, CNTNAP2, CNTRL, CNTROB, COA1,
COA3, COA4, COA5, COA6, COA6-AS1, COA7, COA8, COASY, COCH, COG1, COG2, COG3, COG4, COG6, COG7, COG8, COIL, COL11A2, COL13A1, COL15A1, COL16A1, COL17A1, COL18A1, COL1A1, COL20A1,
COL23A1, COL27A1, COL4A2, COL4A5, COL4A6, COL6A1, COL6A2, COL6A4P1, COL7A1, COL8A2, COL9A2, COLEC11, COLGALT1, COLGALT2, COLQ, COMMD1, COMMD10, COMMD2, COMMD3, COMMD3-BMI1, COMMD4, COMMD6, COMMD7, COMMD8, COMMD9,
COMT, COMTD1, COP1, COPA, COPB1, COPB2, COPB2-DT, COPE, COPG2, COPRS, COPS2, COPS3, COPS4, COPS5, COPS6, COPS7A, COPS7B, COPS8, COPS8-DT, COPS9, COPZ1, COQ10A, COQ10B, COQ2, COQ4,
COQ5, COQ6, COQ7, COQ7-DT, COQ8A, COQ8B, COQ9, CORO1A, CORO1B, CORO1C, CORO2A, CORO6, CORO7, CORO7-PAM16, COSMOC, COTL1, COX10, COX10-DT, COX11, COX14, COX15, COX16, COX17, COX19, COX20,
COX4I1, COX5A, COX5B, COX6A1, COX6B1, COX6B2, COX7A2, COX7A2L, COX7B, COX7C, COX8A, COXFA4, COXFA4L3, CP, CPA6, CPAMD8, CPAP, CPB2-AS1, CPD, CPEB1, CPEB1-AS1, CPEB2, CPEB2-DT, CPEB3, CPEB4,
CPED1, CPLANE2, CPLX1, CPLX2, CPLX3, CPNE1, CPNE2, CPNE5, CPNE7, CPNE8, CPOX, CPPED1, CPQ, CPS1, CPSF1, CPSF3, CPSF4, CPSF6, CPSF7, CPT1A, CPT1B, CPT1C, CPT2, CPTP, CPXM1,
CPZ, CR1, CR2, CR559946.1, CRABP2, CRACD, CRACR2A, CRACR2B, CRADD, CRAMP1, CRAT, CRB1, CRB2, CRCP, CREB1, CREB3, CREB3L1, CREB3L2, CREB3L3, CREB3L4, CREB5, CREBBP, CREBL2, CREBRF, CREBZF,
CREG1, CRELD1, CRELD2, CREM, CRHR1, CRIP1, CRIP2, CRIPT, CRIPTO, CRISPLD2, CRK, CRKL, CRLF1, CRLF3, CRLS1, CRNKL1, CROCC, CROCCP2, CROCCP3, CROT, CRPPA, CRPPA-AS1, CRTAP, CRTC1, CRTC2,
CRTC3, CRTC3-AS1, CRY1, CRY2, CRYBG1, CRYBG2, CRYGS, CRYL1, CRYM, CRYZ, CRYZL1, CS, CSAD, CSAG1, CSAG4, CSDE1, CSE1L, CSE1L-DT, CSF1, CSF2, CSF2RB, CSF3R, CSGALNACT2, CSGALNACT2-DT, CSH2,
CSHL1, CSK, CSKMT, CSMD1, CSMD3, CSNK1A1, CSNK1D, CSNK1E, CSNK1G1, CSNK1G2, CSNK1G3, CSNK2A1, CSNK2A2, CSNK2B, CSPG4, CSPG5, CSPP1, CSRNP1, CSRNP2, CSRP1, CSRP1-AS1, CSRP2, CST3, CST7, CST9,
CSTB, CSTF1, CSTF2, CSTF2T, CSTF3, CSTF3-DT, CSTPP1, CT55, CT62, CT66, CTB-1I21.1, CTB-30L5.1, CTBP1, CTBP1-DT, CTBP2, CTBS, CTC1, CTCF, CTCFL, CTDNEP1, CTDP1, CTDSP1, CTDSP2, CTDSPL, CTDSPL2,
CTF1, CTH, CTHRC1, CTIF, CTNNA1, CTNNA1-AS1, CTNNA2, CTNNAL1, CTNNB1, CTNNBIP1, CTNNBIP1-AS1, CTNNBL1, CTNND1, CTNS, CTPS1, CTPS2, CTR9, CTRB1, CTSA, CTSB, CTSC, CTSD, CTSE, CTSF, CTSH,
CTSV, CTSZ, CTTN, CTTNBP2, CTTNBP2NL, CTU1, CTU2, CTXN1, CTXN2, CUEDC1, CUEDC2, CUL1, CUL2, CUL3, CUL4A, CUL4B, CUL5, CUL7, CUL9, CUTA, CUTC, CUX1, CWC15, CWC22, CWC25,
CWC27, CWF19L1, CX3CL1, CXADR, CXCL1, CXCL10, CXCL12, CXCL17, CXCL2, CXCL3, CXCL8, CXCR4, CXorf38, CXorf58, CXXC1, CXXC4, CXXC5, CXXC5-AS1, CYB561, CYB561A3, CYB561D1, CYB561D2, CYB5A, CYB5B, CYB5D1,
CYB5D2, CYB5R1, CYB5R2, CYB5R3, CYB5R4, CYB5R5, CYBA, CYBC1, CYBRD1, CYC1, CYCS, CYFIP1, CYFIP2, CYGB, CYLD, CYP17A1, CYP1A1, CYP1B1, CYP1B1-AS1, CYP20A1, CYP26A1, CYP26B1, CYP27B1, CYP2A7, CYP2E1,
CYP2J2, CYP2R1, CYP2S1, CYP2T1P, CYP2U1, CYP2W1, CYP39A1, CYP46A1, CYP4F12, CYP4F22, CYP4F3, CYP4V2, CYP51A1, CYP51A1-AS1, CYREN, CYRIA, CYRIB, CYSRT1, CYSTM1, CYTH1, CYTH2, CYTH3, CYTH4, CYTIP, CZIB,
CZIB-DT, D2HGDH, DAAM1, DAB2, DACT1, DACT3, DACT3-AS1, DAD1, DAG1, DAGLA, DAGLB, DALRD3, DANCR, DAND5, DAP, DAP3, DAPK2, DAPK3, DARS1, DARS1-AS1, DARS2, DAXX, DAZAP1, DAZAP2, DBF4,
DBF4B, DBI, DBIL5P, DBN1, DBNDD1, DBNDD2, DBNL, DBP, DBR1, DBT, DCAF11, DCAF12, DCAF13, DCAF15, DCAF16, DCAF17, DCAF4, DCAF5, DCAF6, DCAF7, DCAF8, DCAF8-DT, DCAKD, DCBLD1, DCBLD2,
DCDC1, DCHS1, DCHS2, DCK, DCLK3, DCLRE1A, DCLRE1B, DCLRE1C, DCP1A, DCP1B, DCP2, DCPH1, DCTD, DCTN1, DCTN2, DCTN3, DCTN4, DCTN5, DCTN6, DCTN6-DT, DCTPP1, DCUN1D1, DCUN1D2, DCUN1D3, DCUN1D4,
DCUN1D5, DCXR, DCXR-DT, DDA1, DDAH2, DDB1, DDB2, DDHD1, DDHD1-DT, DDHD2, DDI2, DDIAS, DDIT3, DDIT4, DDIT4-AS1, DDO, DDOST, DDR1, DDR2, DDX1, DDX10, DDX11, DDX11-AS1, DDX11L10, DDX11L5,
DDX17, DDX18, DDX19A, DDX19A-DT, DDX19B, DDX21, DDX23, DDX24, DDX25, DDX27, DDX31, DDX39A, DDX39B, DDX39B-AS1, DDX3X, DDX41, DDX42, DDX43, DDX46, DDX47, DDX49, DDX5, DDX50, DDX51, DDX52,
DDX54, DDX55, DDX56, DDX59, DDX59-AS1, DDX6, DDX60, DDX60L, DEAF1, DECR1, DECR2, DEDD, DEDD2, DEF6, DEF8, DEFB132, DEFB133, DEGS1, DEK, DELE1, DENND11, DENND1A, DENND1B, DENND1C, DENND2B,
DENND2C, DENND3, DENND3-AS1, DENND4A, DENND4B, DENND4C, DENND5A, DENND5B, DENND5B-AS1, DENND6A, DENND6A-DT, DENND6B, DENR, DEPDC1, DEPDC1B, DEPDC4, DEPDC5, DEPP1, DEPTOR, DERL2, DERL3, DES, DESI1, DESI2, DET1,
DEUP1, DEXI, DFFA, DGAT1, DGAT2, DGAT2-DT, DGCR2, DGCR5-1, DGCR6L, DGCR8, DGKA, DGKD, DGKE, DGKG, DGKH, DGKQ, DGKZ, DGLUCY, DGUOK, DGUOK-AS1, DHCR24, DHCR7, DHCR7-DT, DHDDS, DHDH,
DHFR, DHFR2, DHH, DHH-AS1, DHODH, DHPS, DHRS1, DHRS11, DHRS12, DHRS13, DHRS3, DHRS4, DHRS4-AS1, DHRS4L2, DHRS7, DHTKD1, DHX15, DHX16, DHX29, DHX30, DHX32, DHX33, DHX34, DHX35, DHX36,
DHX37, DHX38, DHX40, DHX57, DHX58, DHX8, DHX9, DIABLO, DIAPH1, DIAPH1-AS1, DICER1, DICER1-AS1, DIDO1, DIMT1, DIO1, DIP2A, DIP2B, DIP2C-AS1, DIPK1A, DIPK1B, DIPK2A, DIRAS1, DIRC3, DIS3, DIS3L,
DIS3L-AS1, DIS3L2, DISC1, DISP2, DISP3, DIXDC1, DKC1, DKFZP434A062, DKK1, DKK3, DKKL1, DLAT, DLC1, DLD, DLEU2, DLG1, DLG1-AS1, DLG2, DLG3, DLG4, DLG5, DLGAP1-AS6, DLGAP3, DLGAP4, DLGAP4-AS1,
DLGAP5, DLK1, DLL1, DLL3, DLL4, DLST, DLX1, DLX2, DLX2-DT, DLX4, DLX6, DMAC2, DMAC2L, DMAP1, DMBX1, DMC1, DMD, DMGDH, DMKN, DMPK, DMTF1, DMTF1-AS1, DMTN, DMWD, DMXL1,
DMXL2, DNA2, DNAAF1, DNAAF10, DNAAF11, DNAAF19, DNAAF2, DNAAF3, DNAAF3-AS1, DNAAF5, DNAAF6, DNAAF8, DNAAF9, DNAH1, DNAH14, DNAH17, DNAH2, DNAH3, DNAH7, DNAH8, DNAI1, DNAI4, DNAI7, DNAJA1, DNAJA2,
DNAJA2-DT, DNAJA3, DNAJA4, DNAJA4-DT, DNAJB1, DNAJB11, DNAJB12, DNAJB13, DNAJB14, DNAJB2, DNAJB4, DNAJB5, DNAJB5-DT, DNAJB6, DNAJB8, DNAJB9, DNAJC1, DNAJC10, DNAJC11, DNAJC13, DNAJC14, DNAJC16, DNAJC17, DNAJC18, DNAJC19,
DNAJC2, DNAJC21, DNAJC24, DNAJC25, DNAJC25-GNG10, DNAJC27, DNAJC27-AS1, DNAJC28, DNAJC3, DNAJC3-DT, DNAJC30, DNAJC4, DNAJC5, DNAJC6, DNAJC7, DNAJC8, DNAJC9, DNAJC9-AS1, DNAL4, DNALI1, DNASE1, DNASE1L1, DNASE2, DNER, DNHD1,
DNLZ, DNM1, DNM1L, DNM1P46, DNM2, DNM3, DNMBP, DNMBP-AS1, DNMT1, DNMT3A, DNMT3B, DNMT3L, DNPEP, DNPEP-AS1, DNPH1, DNTTIP1, DOC2A, DOC2B, DOCK11, DOCK2, DOCK4, DOCK6, DOCK7, DOCK7-DT, DOCK8,
DOCK9, DOHH, DOK1, DOK2, DOK3, DOK4, DOK7, DOLK, DOLPP1, DONSON, DOP1A, DOP1B, DORIP1, DOT1L, DPAGT1, DPCD, DPEP1, DPF1, DPF2, DPF3, DPH1, DPH2, DPH3, DPH3P2, DPH5,
DPH5-DT, DPH6, DPH6-DT, DPH7, DPM1, DPM2, DPM3, DPP3, DPP7, DPP8, DPP9, DPP9-AS1, DPY19L1, DPY19L2P3, DPY19L2P4, DPY19L3, DPY19L3-DT, DPY19L4, DPY30, DPYD, DPYSL2, DPYSL3, DPYSL4, DR1, DRAM1,
DRAM2, DRAP1, DRC10, DRC12, DRC2, DRC3, DRC4, DRC8, DRC9, DRD1, DRG1, DRG2, DROSHA, DSC2, DSCAML1, DSCC1, DSCR4, DSCR8, DSCR9, DSE, DSEL, DSG2, DSG3, DSN1, DST,
DSTN, DSTYK, DTD1, DTD2, DTL, DTNB, DTNBP1, DTWD1, DTWD2, DTX2, DTX3L, DTX4, DTYMK, DUS1L, DUS2, DUS3L, DUS4L, DUSP1, DUSP10, DUSP11, DUSP13B, DUSP14, DUSP16, DUSP18, DUSP19,
DUSP22, DUSP23, DUSP28, DUSP3, DUSP4, DUSP5, DUSP7, DUSP8, DUSP9, DUT, DUT-AS1, DVL1, DVL2, DVL3, DXO, DYNC1H1, DYNC1I1, DYNC1I2, DYNC1LI1, DYNC1LI2, DYNC1LI2-DT, DYNC2H1, DYNC2I1, DYNC2I2, DYNC2LI1,
DYNLL1, DYNLL2, DYNLL2-DT, DYNLRB1, DYNLRB2, DYNLT1, DYNLT2, DYNLT2B, DYNLT3, DYNLT4, DYRK1A, DYRK1B, DYRK2, DYRK3, DYRK3-AS1, DYRK4, DYSF, DZANK1, DZIP1L, DZIP3, E2F1, E2F2, E2F3, E2F4, E2F5,
E2F6, E2F7, E2F8, E4F1, EAF1, EAF2, EAPP, EARS2, EBAG9, EBF1, EBF2, EBF4, EBI3, EBLN3P, EBNA1BP2, EBP, EBPL, ECD, ECE1, ECE2, ECH1, ECHDC1, ECHDC2, ECHDC3, ECHS1,
ECI1, ECI2, ECI2-DT, ECM1, ECPAS, ECSIT, ECT2, ECT2L, EDA, EDARADD, EDC3, EDC4, EDEM1, EDEM3, EDF1, EDN1, EDRF1, EDRF1-DT, EEA1, EED, EEF1A1, EEF1A1P23, EEF1A1P24, EEF1AKMT2, EEF1AKMT3,
EEF1B2, EEF1D, EEF1E1, EEF1G, EEF2, EEF2KMT, EEFSEC, EEIG1, EEIG2, EEPD1, EFCAB10, EFCAB11, EFCAB12, EFCAB13, EFCAB14, EFCAB14-AS1, EFCAB5, EFCAB6, EFCAB6-DT, EFCAB7, EFCC1, EFEMP1, EFEMP2, EFHB, EFHC1,
EFHC2, EFHD1, EFHD2, EFL1, EFNA1, EFNA3, EFNA4, EFNA4-EFNA3, EFNB1, EFNB2, EFR3A, EFR3B, EFTUD2, EGFL7, EGLN1, EGLN2, EGLN3, EGR1, EGR2, EGR3, EHBP1, EHBP1L1, EHD1, EHD2, EHD3,
EHD4, EHF, EHHADH, EHMT1, EHMT2, EI24, EID1, EID2, EID2B, EIF1, EIF1AD, EIF1AX, EIF1B, EIF2A, EIF2AK1, EIF2AK2, EIF2AK3, EIF2AK3-DT, EIF2AK4, EIF2B1, EIF2B2, EIF2B3, EIF2B4, EIF2B5, EIF2D,
EIF2S1, EIF2S2, EIF2S3, EIF3A, EIF3B, EIF3E, EIF3F, EIF3G, EIF3H, EIF3I, EIF3J, EIF3J-DT, EIF3K, EIF3L, EIF3M, EIF4A1, EIF4A2, EIF4A3, EIF4B, EIF4E, EIF4E1B, EIF4E2, EIF4E3, EIF4EBP1, EIF4EBP2,
EIF4EBP3, EIF4ENIF1, EIF4G1, EIF4G2, EIF4G3, EIF4H, EIF5, EIF5A, EIF5A2, EIF5B, EIF6, EIPR1, ELAC1, ELAC2, ELANE, ELAPOR1, ELAPOR2, ELAVL1, ELF1, ELF2, ELF3, ELF4, ELFN1-AS1, ELK1, ELK3,
ELK4, ELL, ELL2, ELL3, ELMO1, ELMO2, ELMO3, ELMOD1, ELMOD2, ELMOD3, ELN, ELOA, ELOA-AS1, ELOB, ELOC, ELOF1, ELOVL1, ELOVL2, ELOVL2-AS1, ELOVL5, ELOVL6, ELOVL7, ELP1, ELP2, ELP3,
ELP4, ELP5, ELP6, EMC1, EMC1-AS1, EMC10, EMC2, EMC3, EMC4, EMC6, EMC7, EMC8, EMC9, EMD, EMG1, EMG1-1, EMID1, EMILIN1, EMILIN2, EML1, EML2, EML2-AS1, EML3, EML4, EML5,
EML6, EMP1, EMP2, EMP3, EMX1, EN1, EN2, EN2-DT, ENAH, ENC1, ENDOD1, ENDOG, ENDOU, ENDOV, ENGASE, ENHO, ENKD1, ENKUR, ENO1, ENO1-AS1, ENO2, ENO3, ENOPH1, ENOSF1, ENOX2,
ENPEP, ENPP1, ENPP3, ENSA, ENSG00000004866, ENSG00000063587, ENSG00000064489, ENSG00000100101, ENSG00000105793, ENSG00000105889, ENSG00000111671, ENSG00000111780, ENSG00000111850, ENSG00000115239, ENSG00000119812, ENSG00000120709, ENSG00000124224, ENSG00000124593, ENSG00000130703, ENSG00000132204, ENSG00000133961, ENSG00000139323, ENSG00000140650, ENSG00000141858, ENSG00000141979,
ENSG00000142539, ENSG00000144455, ENSG00000144785, ENSG00000145391, ENSG00000145979, ENSG00000148362, ENSG00000149557, ENSG00000151067, ENSG00000151327, ENSG00000152926, ENSG00000154874, ENSG00000156273, ENSG00000158169, ENSG00000158747, ENSG00000159216, ENSG00000159239, ENSG00000163156, ENSG00000163602, ENSG00000164053, ENSG00000164393, ENSG00000165121, ENSG00000166272, ENSG00000166848, ENSG00000167459, ENSG00000167774,
ENSG00000167807, ENSG00000169084, ENSG00000169093, ENSG00000169662, ENSG00000170919, ENSG00000171570, ENSG00000171714, ENSG00000172014, ENSG00000172974, ENSG00000173366, ENSG00000174840, ENSG00000175170, ENSG00000175841, ENSG00000176124, ENSG00000176700, ENSG00000176912, ENSG00000176933, ENSG00000177337, ENSG00000177418, ENSG00000178636, ENSG00000178734, ENSG00000178882, ENSG00000179038, ENSG00000179082, ENSG00000179101,
ENSG00000179277, ENSG00000179899, ENSG00000180385, ENSG00000181135, ENSG00000181222, ENSG00000182057, ENSG00000182257, ENSG00000182621, ENSG00000182912, ENSG00000183308, ENSG00000183674, ENSG00000184220, ENSG00000185168, ENSG00000186152, ENSG00000186184, ENSG00000186301, ENSG00000186448, ENSG00000186854, ENSG00000187812, ENSG00000188002, ENSG00000188086, ENSG00000188185, ENSG00000188223, ENSG00000196096, ENSG00000196295,
ENSG00000196301, ENSG00000196605, ENSG00000196741, ENSG00000196826, ENSG00000197099, ENSG00000197182, ENSG00000197536, ENSG00000197912, ENSG00000197943, ENSG00000198106, ENSG00000198211, ENSG00000198948, ENSG00000200084, ENSG00000200895, ENSG00000201533, ENSG00000201628, ENSG00000202360, ENSG00000203307, ENSG00000203441, ENSG00000203497, ENSG00000203546, ENSG00000203706, ENSG00000203709, ENSG00000203761, ENSG00000203804,
ENSG00000204055, ENSG00000204060, ENSG00000204188, ENSG00000204422, ENSG00000204528, ENSG00000204685, ENSG00000204709, ENSG00000204872, ENSG00000205361, ENSG00000205464, ENSG00000205534, ENSG00000205622, ENSG00000205794, ENSG00000205976, ENSG00000206145, ENSG00000206417, ENSG00000206549, ENSG00000206828, ENSG00000212127, ENSG00000213160, ENSG00000213204, ENSG00000213228, ENSG00000213250, ENSG00000213355, ENSG00000213543,
ENSG00000213594, ENSG00000213888, ENSG00000213904, ENSG00000213999, ENSG00000214106, ENSG00000214145, ENSG00000214189, ENSG00000214264, ENSG00000214347, ENSG00000214439, ENSG00000214646, ENSG00000214796, ENSG00000214826, ENSG00000214832, ENSG00000215006, ENSG00000215067, ENSG00000215146, ENSG00000215154, ENSG00000215158, ENSG00000215177, ENSG00000215237, ENSG00000215296, ENSG00000215367, ENSG00000215440, ENSG00000215447,
ENSG00000215464, ENSG00000215790, ENSG00000215838, ENSG00000215864, ENSG00000215878, ENSG00000216519, ENSG00000216621, ENSG00000216775, ENSG00000217078, ENSG00000217094, ENSG00000217372, ENSG00000217801, ENSG00000217825, ENSG00000217862, ENSG00000218027, ENSG00000219085, ENSG00000219532, ENSG00000219993, ENSG00000220347, ENSG00000220412, ENSG00000220804, ENSG00000220871, ENSG00000221514, ENSG00000221990, ENSG00000223398,
ENSG00000223401, ENSG00000223473, ENSG00000223475, ENSG00000223478, ENSG00000223485, ENSG00000223503, ENSG00000223508, ENSG00000223509, ENSG00000223528, ENSG00000223546, ENSG00000223624, ENSG00000223635, ENSG00000223653, ENSG00000223679, ENSG00000223725, ENSG00000223734, ENSG00000223745, ENSG00000223768, ENSG00000223791, ENSG00000223799, ENSG00000223804, ENSG00000224032, ENSG00000224043, ENSG00000224063, ENSG00000224086,
ENSG00000224093, ENSG00000224157, ENSG00000224162, ENSG00000224277, ENSG00000224307, ENSG00000224311, ENSG00000224321, ENSG00000224358, ENSG00000224366, ENSG00000224418, ENSG00000224441, ENSG00000224467, ENSG00000224493, ENSG00000224505, ENSG00000224579, ENSG00000224614, ENSG00000224616, ENSG00000224647, ENSG00000224688, ENSG00000224727, ENSG00000224786, ENSG00000224808, ENSG00000224897, ENSG00000224916, ENSG00000224988,
ENSG00000225039, ENSG00000225138, ENSG00000225173, ENSG00000225205, ENSG00000225264, ENSG00000225398, ENSG00000225416, ENSG00000225422, ENSG00000225446, ENSG00000225448, ENSG00000225506, ENSG00000225511, ENSG00000225513, ENSG00000225670, ENSG00000225675, ENSG00000225727, ENSG00000225741, ENSG00000225742, ENSG00000225760, ENSG00000225779, ENSG00000225806, ENSG00000225813, ENSG00000225880, ENSG00000225914, ENSG00000225938,
ENSG00000225969, ENSG00000225975, ENSG00000225979, ENSG00000225981, ENSG00000226048, ENSG00000226067, ENSG00000226074, ENSG00000226200, ENSG00000226212, ENSG00000226239, ENSG00000226314, ENSG00000226355, ENSG00000226386, ENSG00000226419, ENSG00000226445, ENSG00000226465, ENSG00000226536, ENSG00000226553, ENSG00000226604, ENSG00000226652, ENSG00000226659, ENSG00000226668, ENSG00000226747, ENSG00000226767, ENSG00000226803,
ENSG00000226819, ENSG00000226840, ENSG00000226853, ENSG00000226864, ENSG00000226900, ENSG00000226912, ENSG00000226933, ENSG00000226944, ENSG00000226945, ENSG00000226964, ENSG00000227036, ENSG00000227141, ENSG00000227245, ENSG00000227262, ENSG00000227295, ENSG00000227398, ENSG00000227406, ENSG00000227438, ENSG00000227486, ENSG00000227540, ENSG00000227543, ENSG00000227634, ENSG00000227671, ENSG00000227702, ENSG00000227706,
ENSG00000227755, ENSG00000227775, ENSG00000227790, ENSG00000227799, ENSG00000227910, ENSG00000227938, ENSG00000227946, ENSG00000227959, ENSG00000228007, ENSG00000228015, ENSG00000228043, ENSG00000228044, ENSG00000228144, ENSG00000228175, ENSG00000228242, ENSG00000228265, ENSG00000228274, ENSG00000228288, ENSG00000228293, ENSG00000228323, ENSG00000228327, ENSG00000228350, ENSG00000228393, ENSG00000228404, ENSG00000228432,
ENSG00000228437, ENSG00000228481, ENSG00000228485, ENSG00000228506, ENSG00000228616, ENSG00000228624, ENSG00000228703, ENSG00000228709, ENSG00000228737, ENSG00000228782, ENSG00000228791, ENSG00000228801, ENSG00000228839, ENSG00000228903, ENSG00000228917, ENSG00000228918, ENSG00000228928, ENSG00000228933, ENSG00000228956, ENSG00000229097, ENSG00000229140, ENSG00000229143, ENSG00000229155, ENSG00000229167, ENSG00000229276,
ENSG00000229291, ENSG00000229386, ENSG00000229388, ENSG00000229407, ENSG00000229497, ENSG00000229498, ENSG00000229539, ENSG00000229582, ENSG00000229647, ENSG00000229666, ENSG00000229766, ENSG00000229862, ENSG00000229922, ENSG00000229927, ENSG00000229931, ENSG00000229944, ENSG00000229947, ENSG00000229970, ENSG00000230021, ENSG00000230084, ENSG00000230091, ENSG00000230104, ENSG00000230124, ENSG00000230138, ENSG00000230183,
ENSG00000230185, ENSG00000230227, ENSG00000230258, ENSG00000230373, ENSG00000230385, ENSG00000230530, ENSG00000230555, ENSG00000230612, ENSG00000230641, ENSG00000230647, ENSG00000230658, ENSG00000230690, ENSG00000230695, ENSG00000230731, ENSG00000230834, ENSG00000230866, ENSG00000230899, ENSG00000230910, ENSG00000231150, ENSG00000231154, ENSG00000231160, ENSG00000231170, ENSG00000231188, ENSG00000231207, ENSG00000231294,
ENSG00000231304, ENSG00000231417, ENSG00000231441, ENSG00000231471, ENSG00000231513, ENSG00000231584, ENSG00000231643, ENSG00000231747, ENSG00000231770, ENSG00000231793, ENSG00000231808, ENSG00000231856, ENSG00000231881, ENSG00000231909, ENSG00000231916, ENSG00000231920, ENSG00000231991, ENSG00000232022, ENSG00000232063, ENSG00000232065, ENSG00000232098, ENSG00000232104, ENSG00000232298, ENSG00000232332, ENSG00000232352,
ENSG00000232380, ENSG00000232412, ENSG00000232504, ENSG00000232508, ENSG00000232599, ENSG00000232603, ENSG00000232725, ENSG00000232756, ENSG00000232874, ENSG00000232909, ENSG00000232912, ENSG00000232947, ENSG00000233038, ENSG00000233058, ENSG00000233108, ENSG00000233203, ENSG00000233236, ENSG00000233246, ENSG00000233396, ENSG00000233483, ENSG00000233509, ENSG00000233529, ENSG00000233547, ENSG00000233695, ENSG00000233703,
ENSG00000233720, ENSG00000233766, ENSG00000233797, ENSG00000233806, ENSG00000233825, ENSG00000233871, ENSG00000233937, ENSG00000233975, ENSG00000234062, ENSG00000234076, ENSG00000234159, ENSG00000234193, ENSG00000234233, ENSG00000234336, ENSG00000234350, ENSG00000234383, ENSG00000234393, ENSG00000234426, ENSG00000234494, ENSG00000234509, ENSG00000234518, ENSG00000234556, ENSG00000234571, ENSG00000234629, ENSG00000234685,
ENSG00000234688, ENSG00000234690, ENSG00000234896, ENSG00000235010, ENSG00000235021, ENSG00000235035, ENSG00000235042, ENSG00000235058, ENSG00000235084, ENSG00000235151, ENSG00000235189, ENSG00000235214, ENSG00000235237, ENSG00000235354, ENSG00000235371, ENSG00000235513, ENSG00000235645, ENSG00000235790, ENSG00000235944, ENSG00000235945, ENSG00000236008, ENSG00000236021, ENSG00000236056, ENSG00000236153, ENSG00000236200,
ENSG00000236208, ENSG00000236216, ENSG00000236269, ENSG00000236307, ENSG00000236352, ENSG00000236445, ENSG00000236504, ENSG00000236514, ENSG00000236519, ENSG00000236527, ENSG00000236617, ENSG00000236643, ENSG00000236658, ENSG00000236790, ENSG00000237004, ENSG00000237021, ENSG00000237054, ENSG00000237092, ENSG00000237126, ENSG00000237137, ENSG00000237193, ENSG00000237206, ENSG00000237265, ENSG00000237276, ENSG00000237298,
ENSG00000237301, ENSG00000237352, ENSG00000237436, ENSG00000237453, ENSG00000237517, ENSG00000237525, ENSG00000237643, ENSG00000237753, ENSG00000237786, ENSG00000237854, ENSG00000237940, ENSG00000237945, ENSG00000237947, ENSG00000237980, ENSG00000238045, ENSG00000238058, ENSG00000238123, ENSG00000238132, ENSG00000238164, ENSG00000238166, ENSG00000238199, ENSG00000238279, ENSG00000238290, ENSG00000239500, ENSG00000239523,
ENSG00000239552, ENSG00000239569, ENSG00000239899, ENSG00000239911, ENSG00000239944, ENSG00000239969, ENSG00000239985, ENSG00000239995, ENSG00000240050, ENSG00000240063, ENSG00000240122, ENSG00000240338, ENSG00000240429, ENSG00000240477, ENSG00000240704, ENSG00000240790, ENSG00000240875, ENSG00000241146, ENSG00000241621, ENSG00000241622, ENSG00000241721, ENSG00000241932, ENSG00000241990, ENSG00000242073, ENSG00000242162,
ENSG00000242242, ENSG00000242308, ENSG00000242337, ENSG00000242756, ENSG00000242797, ENSG00000243024, ENSG00000243193, ENSG00000243479, ENSG00000243491, ENSG00000243501, ENSG00000243766, ENSG00000243810, ENSG00000244009, ENSG00000244036, ENSG00000244039, ENSG00000244062, ENSG00000244239, ENSG00000244300, ENSG00000244479, ENSG00000244513, ENSG00000244573, ENSG00000244619, ENSG00000244627, ENSG00000244649, ENSG00000244668,
ENSG00000244682, ENSG00000244879, ENSG00000245059, ENSG00000245156, ENSG00000245281, ENSG00000245322, ENSG00000245468, ENSG00000245552, ENSG00000245694, ENSG00000245750, ENSG00000245904, ENSG00000245910, ENSG00000245958, ENSG00000246250, ENSG00000246263, ENSG00000246323, ENSG00000246334, ENSG00000246560, ENSG00000246596, ENSG00000246877, ENSG00000246889, ENSG00000246982, ENSG00000247199, ENSG00000247317, ENSG00000247324,
ENSG00000247570, ENSG00000247699, ENSG00000247735, ENSG00000248015, ENSG00000248050, ENSG00000248092, ENSG00000248101, ENSG00000248121, ENSG00000248126, ENSG00000248161, ENSG00000248235, ENSG00000248275, ENSG00000248278, ENSG00000248290, ENSG00000248503, ENSG00000248668, ENSG00000248821, ENSG00000248861, ENSG00000248884, ENSG00000248925, ENSG00000248996, ENSG00000249085, ENSG00000249175, ENSG00000249209, ENSG00000249240,
ENSG00000249249, ENSG00000249262, ENSG00000249264, ENSG00000249307, ENSG00000249333, ENSG00000249345, ENSG00000249359, ENSG00000249406, ENSG00000249494, ENSG00000249540, ENSG00000249572, ENSG00000249590, ENSG00000249650, ENSG00000249673, ENSG00000249679, ENSG00000249738, ENSG00000249740, ENSG00000249773, ENSG00000249819, ENSG00000249846, ENSG00000249898, ENSG00000249996, ENSG00000250061, ENSG00000250091, ENSG00000250114,
ENSG00000250129, ENSG00000250222, ENSG00000250264, ENSG00000250299, ENSG00000250349, ENSG00000250496, ENSG00000250508, ENSG00000250519, ENSG00000250522, ENSG00000250535, ENSG00000250600, ENSG00000250622, ENSG00000250634, ENSG00000250644, ENSG00000250666, ENSG00000250727, ENSG00000250752, ENSG00000250770, ENSG00000250914, ENSG00000250938, ENSG00000251151, ENSG00000251161, ENSG00000251209, ENSG00000251298, ENSG00000251301,
ENSG00000251357, ENSG00000251396, ENSG00000251445, ENSG00000251508, ENSG00000251513, ENSG00000251526, ENSG00000251604, ENSG00000251635, ENSG00000252139, ENSG00000252211, ENSG00000252408, ENSG00000252410, ENSG00000252839, ENSG00000253102, ENSG00000253120, ENSG00000253227, ENSG00000253234, ENSG00000253242, ENSG00000253258, ENSG00000253320, ENSG00000253341, ENSG00000253390, ENSG00000253394, ENSG00000253395, ENSG00000253410,
ENSG00000253445, ENSG00000253582, ENSG00000253590, ENSG00000253603, ENSG00000253618, ENSG00000253669, ENSG00000253695, ENSG00000253720, ENSG00000253819, ENSG00000253852, ENSG00000253882, ENSG00000253887, ENSG00000253893, ENSG00000253917, ENSG00000253919, ENSG00000253981, ENSG00000254067, ENSG00000254091, ENSG00000254119, ENSG00000254275, ENSG00000254308, ENSG00000254333, ENSG00000254363, ENSG00000254417, ENSG00000254427,
ENSG00000254483, ENSG00000254518, ENSG00000254536, ENSG00000254610, ENSG00000254635, ENSG00000254678, ENSG00000254680, ENSG00000254692, ENSG00000254699, ENSG00000254732, ENSG00000254762, ENSG00000254791, ENSG00000254829, ENSG00000254854, ENSG00000254887, ENSG00000254929, ENSG00000254973, ENSG00000254979, ENSG00000255045, ENSG00000255050, ENSG00000255054, ENSG00000255073, ENSG00000255093, ENSG00000255104, ENSG00000255121

Factor: VEZF1 (vascular endothelial zinc finger 1)
